# autosomal recessive intellectual developmental disorder 48

Organism: Homo sapiens
Source: Alliance of Genome Resources disease annotations
Evidence codes: IAGP association of genotype and phenotype

An autosomal recessive intellectual developmental disorder that has material basis in homozygous mutation in the SLC6A17 gene on chromosome 1p13.

Associated genes (1):
- SLC6A17 (solute carrier family 6 member 17): implicated, IAGP

Identifier: DOID:0081212
Synonyms: mental retardation, autosomal recessive 48; MRT48; PROGRESSIVE ESSENTIAL TREMOR-SPEECH IMPAIRMENT-FACIAL DYSMORPHISM-INTELLECTUAL DISABILITY-ABNORMAL BEHAVIOR SYNDROME; SLC6A17-RELATED CONDITION
Parent terms: is a autosomal recessive intellectual developmental disorder
